# POU5F1 (POU class 5 homeobox 1) (part 9 of 9)

Organism: Homo sapiens
Source: GTRD 20.06
Method: at least one ChIP-seq meta-cluster of the factor in the promoter, -1000 to +100 bp from the transcription start site

Bound genes, continued:
EXD3 RPLP2P4 CDCP2 DHX38 LINC01780 ZNF782 ENSG00000245750 PLAC9P1 ENSG00000270189 MAPKAPK5-AS1 MPRIP ANKRD19P NXPH3 PSMC2 ENSG00000259592 ENSG00000244668 ENSG00000218617 SLC5A2 PCNX1 SLC12A9 FOXP2 ENSG00000234551 LINC02179 RNU6-387P CCDC70
NOL4 PLAAT3 ENSG00000267120 JRK CPQ NTNG1 CSK SYPL1 MIR3146 PARD6A DDX50 DKK1 AC017083.1 AC073987.1 DEFB136 KLHL25 USP43 RNU6-658P ZNF586 AC012615.2 RNA5SP483 LOC124900444 ENSG00000255054 AP002478.2 DNAJC5
LINC01586 TRIM2 SLC19A2 SELENOM PCDHGA6 ENSG00000282111 LOC100505942 GTF3A GRPEL1 MAD1L1 FBXW4 C8G SNX5 ANKRD36 ZFP36L2 ESYT3 RPL23AP82 PIK3CA C22orf46P ATPSCKMT ENSG00000239881 SPIN4 PELI1 LMBR1 NOM1
LOC124900529 TULP3 CLVS2 ZNF517 TSPAN9 USP1 ARHGAP28 SNX13 ABLIM2 FYN ENSG00000228144 BCDIN3D LINC00607 SRCAP LOC100419692 ZNF41 SMIM10L2A AL096828.2 AL445471.2 METTL25 CLASP2 PPAN ENSG00000235790 RNU6-1301P ATRX
ADHFE1 SCG3 RNVU1-21 TCF7 ASB7 BSDC1 TMEM123-DT ENSG00000278957 FEZF2 JPX INCA1 AC007879.3 MYH9-DT H4C16 ENSG00000265342 LYSET YIPF6 SMIM28 PPM1K SLC9A1 IRAK2 LINC00898 MBLAC1 LOC124904154 ENSG00000281348
ELOVL6 AC119403.1 FIP1L1 ENSG00000280485 AC079209.2 MAP6 TNFSF10 SNORD72 MLH1 AL442125.2 ASB1 SNCA PRMT9 ENSG00000254064 MTNR1A LOC100128293 ISLR2 AKNAD1 FAM161B UBE2E1 AC244093.3 FRS2 RNF126P1 SYNE4 AC022929.1
SIGMAR1 PRRT1B KRT7 ENSG00000198106 MIR583 LOC124906135 TSKU AC010487.3 KRT10 TUB PRF1 BORA MATN1 LINC02693 AJ011931.1 THOP1 ENSG00000228737 CUZD1 SEMA5A MIR4795 CD34 BMPR2 AC239868.3 GUCY1B1 LOC100289230
ABTB3 MED1 ENSG00000256155 USF2 LINC02166 RRP8 MIR124-2HG ENSG00000139323 NPY5R ENSG00000235121 AL358933.1 AKAP13 MRC2 TMPRSS11B DNMT1 SNORA73A FLRT2 SLC27A5 MED25 VASH1 HIPK4 ENSG00000271429 LOC122455340 LINC02593 ENSG00000253639
ADH6 ENSG00000279547 POLE2 FOXP1-AS1 ABCA13 ETV6 MED21 WEE2 ESS2 TMPRSS12 ITGA9-AS1 AL122125.1 SALRNA3 RN7SL127P CEP131 AL133260.2 XYLT1 BANF1 MT-TL1 IL13RA1 RNU6-755P ENSG00000240777 LRFN5 EDRF1-DT AZU1
TRIM61 RNU6-411P MIR4635 TMX2-CTNND1 AC027097.2 PAMR1 DSG3 CHST14 MIR3188 AL360268.1 NDUFB4 ENSG00000273154 HGH1 PDCD5 AC073409.1 LINC02130 ENSG00000261102 KCNQ1 BOD1L2 NRG1-IT1 OR2Z1 RPL23AP61 OVCA2 DDOST KCNA6-AS1
STMP1 INSL3 SNORA24 CNOT11 MARCHF11-AS1 AP002856.2 HCG15 KCTD1 PIK3AP1 TEX261 AC087222.1 ENSG00000229970 ENSG00000273137 ECHDC2 IGSF1 STK16 TIGD2 LINC01392 AC113615.1 TDP1 ENSG00000213642 AC084757.2 CARD8 DDX49 EXOG
SLX4 CETN3-AS1 SLC12A2-DT IL1A CMAS IHH TMEM234 SLC43A2 ZNF770 MIR760 NQO1-DT PRICKLE4 TTC9B H2AX CXCL1 ENSG00000231069 ENSG00000233902 POU2F3 LINC01413 COL24A1 LOC105370802 KIDINS220 RNU6-197P NRXN1 ENSG00000270257
RCCD1 MYDGF VEPH1 WTAPP1 IGHVIII-5-2 VGLL1 ATG14 TRAFD1 ARB2A ALCAM ALKBH4 ENSG00000226363 ENSG00000203441 AC008852.1 PSPC1 KIFC1 AC092920.1 MYL12B H4C5 BAZ1A KANSL1L OSBPL11 GRIN2B RAB11FIP4 C11orf71
SCYL3 SUCLA2-AS1 ENSG00000274836 ENSG00000233626 RPL39P28 HMX1 PGK1 WBP1LP1 HBP1 EXO5 MUC12 DCTN5 ENSG00000238837 SLC25A38 TRPM2 LOC100422106 TFRC DDX20 LOC100421100 ENSG00000276418 KLC3 PNMA3 LINC00667 MIR4734 RNU4-41P
SLC60A2-DT ENSG00000272086 AL713866.1 AC138028.4 TRBJ2-4 GFPT1 RNF8 PDIK1L ECHDC1 RAB26 ZNF774 ENSG00000272172 ACAA2P1 C2orf15 CLDN11 Z95624.1 FYB1 AL355001.2 DTD1-AS1 M6PR BMERB1 MTX2 AC015908.4 RNF43 UXS1
AL355297.2 LOC100996437 XPOT ENSG00000226211 REXO1 ABHD14A-ACY1 NAALADL2 ZNF22 RAD23B BCAS2 SLC22A15 MIR8074 ERAL1 SVOP PRIMPOL MSI2 GNAT2 LARP6 LINC02766 AC009127.1 ENSG00000231086 ENSG00000283381 AKAP12 IFIT5 AP2B1
RAB22A CASK AC009560.1 AL359921.1 POMGNT1 IFI27 ENSG00000269473 OLFML1 AC087289.4 TEX46 NIPSNAP2 ZNF766 SNORD57 FAM86DP CCNI2 RPS7P14 RNU6-1117P CREBL2 PPP3CA-DT RBM42 LVRN IFT46 WASHC2A ENSG00000237550 PRDM11
COMMD8 CDV3 AC005304.3 SLC7A2 L1CAM BBS9 RAB3C TLN1 MRPS31P5 ZNF587B BLTP3B-DT MRPL48 RN7SKP61 SH2D6 SMPD2 ENSG00000232380 FGD4 ITGB7 STRN CDC42EP5 ELOC TUNAR NDUFS8 ENSG00000233885 MTERF4
ORAI1 RPL31P58 TLR3 NACC2 AL049541.1 HCG27 ZSWIM5 CCDC138 LTBP1 ENSG00000279829 TTK RAB40B ENSG00000280379 ENSG00000262772 AC022039.1 MIR556 ENSG00000214009 WNT5B ANKFN1 RNU2-50P RIPPLY3 TRIM13 STK32B OST4 RNY4P19
AF111169.3 LINC01603 ABCA4 HMGN1P6 ENSG00000264189 ENSG00000184523 RNU6-873P ENSG00000224321 C17orf75 AC245052.1 GTF2H5 FAXC STK4-DT LOC124900221 PDS5B ENSG00000250536 SEPTIN7P8 HOXB5 AL158835.2 SNHG33 CYB561 NKILA OR5BQ1P STYXL2 AGBL5
DYNC2LI1 ENSG00000266575 CTXN2 CCDC57 FAM86KP ENSG00000250645 ENSG00000227934 UTP6 SIPA1 ENSG00000278236 CRYGEP ENSG00000220378 TMEM14B-DT LOC107985222 HSD17B2 MAHAC CCDC191 FNDC10 NSRP1 DMGDH MYADM PTGFRN TLE1-DT PRPH CNP
PHACTR2-AS1 RNU6-700P CHMP6 CYB5D2 AC025262.1 SERHL AC098479.1 ENSG00000272884 ANO10 ITPRIPL1 AC013724.1 VMA22 DLGAP5 PDP2 OR56A7P SNED1 ANKZF1 LINC01558 ENSG00000228665 IFT38 LMO7-AS1 PICART1 ENSG00000234716 PSME1 RFK
HOPX ARFIP2 THBS3 BRMS1L CDC123 RSU1P3 ENSG00000280325 MGST1 AL135960.1 EXTL3-AS1 ENSG00000234323 ARFIP1 NUDT21 RN7SL756P AC104564.4 ADAMTS7 ENSG00000272104 VIM DEAF1 SLC19A1 SERPINB7 TTC8 CWC15 SERPINC1 AC007563.2
GSDME MAMLD1 NDUFS5 DIPK2A LINC02610 AGA OR3A1 GFPT2 XPA PTGES2-DT THBS4 USP32 AL139824.1 AP003121.1 TPI1 RPL21P54 GPR45 TRPV4 LOC124900516 CCDC88A OBSCN-AS1 NOP2 HNRNPH1 CWH43 KL
ENSG00000278736 ZFP14 NDUFAF4 EMD ENSG00000254479 SAPCD2 PSMB9 ST3GAL3 CRABP2 RN7SL743P ENSG00000236021 LOC105378933 ADAMTS6 ENSG00000124593 H2AC8 ENSG00000237236 AL158163.2 EMG1 PPIB RNA5SP368 Y_RNA ABCA2 PGRMC1 C13orf42 ACSM3
MARVELD2 HEATR1 RNU2-18P PARG ENSG00000204860 ENSG00000229068 MACROD1 DCAKD LTBP3 RNU6-46P PNP ENSG00000254607 LINC02709 ENSG00000237974 MTND6P3 PAEP ROCK1P1 FAM110A CHCHD5 DDAH2 LEMD1 COX18 SLC25A13 CTSZ SNX29
MIR3661 SLC2A6 SCARNA11 MYO1B LOC105372969 AC126773.3 SPDL1 COL4A5 AP4B1 ENSG00000272692 GRHL2-DT USP7-AS1 DNAJC25 EIF4H AC026358.1 VOPP1 ENSG00000233860 AC133552.5 CAPRIN2 EID1 ENSG00000279086 MRPL21 PLSCR2 KDM6A ENSG00000249157
AC009955.3 LOC100129135 MMP17 ENSG00000260992 ZNF490 FOXRED1 SPNS2 ACVR2B-AS1 IGDCC4 DIAPH3 TMEM260 DIPK1B NKX2-5 HRK DDX60L ENSG00000250099 LOC124901194 POLG2 ABCC9 TFB1M RAB7B DNAH12 VWC2L SAXO6 GXYLT2
PRSS51 DDX11L17 SYNDIG1L BET1L EME2 LAMB1 RPS6KB2 TTLL9 NECAB1 MIR4638 GNA12 NUDT7 ENSG00000273047 S100A11 AC113189.1 ENSG00000213386 UTP23 ECT2 ENSG00000213014 AC008440.3 NAPRT ENSG00000223724 MIR124-3 QSOX2 PHRF1
XTBD1 AC021733.2 TSPYL1 B4GALNT4 PM20D2 RAB20 ASIC4 BAG5 LOC124901990 ABCA11P AC009055.2 SAFB TINCR ULBP1 C14orf119 APLP2 MARCHF5 AC099063.1 ZNF675 PSRC1 RTP5 NUDT12 HINT2 LINC01482 MIR588
MTFR1 ALDH7A1 SNHG7 TUBA8 PRDM10-DT SUGT1P3 RPL35AP22 SEM1 VN1R20P MRPS21P8 PPP1R3B ENSG00000241985 TPMT ENSG00000259132 BORCS7 NSMCE3 DCLRE1C SALL4P4 MSH6 LIN7C TMEM275 H2BC6 TP53INP2 AC009118.2 MICU3
BRAF TFCP2L1 LRATD2 OR52B1P LOC124901075 RIF1 TAAR6 PRCC LINC01745 LERFS AC090912.1 COX6A1 EIF4A1P4 DPP7 ENSG00000234360 AC100778.2 RAP1B EWSAT1 VDR AC023794.5 AC090515.5 MAP3K6 LRP4 LINC01206 MATN3
ENSG00000224086 ZNF696 LINC01935 DSCAML1 NHEJ1 SMARCC1 TMEM97 CAPG CDC37L1 EPDR1 AL157813.1 ENSG00000214067 TMUB2 DTX1 ST7-AS2 MAP3K20-AS1 AL451048.1 NOP9 ENSG00000271071 Z97205.2 ROGDI ENSG00000235282 AC021016.3 TEX26-AS1 AHRR
LINC02371 ENSG00000255730 TMPRSS3 GRB2 ENSG00000258790 ENSG00000266013 CASC9 ENSG00000250222 ACSM2A RNU6-1011P LOC101927557 MPI GABRG2 STEAP3 AC107980.1 UNC13B BAG6 CATIP RTN4 DLL3 RPL21P107 ABHD1 PTPRC PROX2 ZC2HC1C
ZNF892 AL031281.2 LOC124906551 CPT1C UBE2E2 UTRN H3P19 ENSG00000260445 CREB3L2 FAM135B SNAPC5 SEC14L6 MTMR2 KLF6 ELN NKX6-2 TNNI3K ADA ENSG00000268205 LOC400622 AKAP2 PPP2R2B-IT1 VPS37A RP9P ENSG00000228019
ME1 SNHG31 ARHGAP19-SLIT1 ENSG00000283229 FABP5P5 AC104083.1 SMIM10L2B AC095059.1 LINC01018 AP001412.1 ENSG00000281227 ENSG00000272896 ENSG00000224713 BRD9 ENSG00000267312 SQSTM1 SLC25A39 SPRING1 PARD6G LOC105369885 MT-ND2 LINC01291 ENSG00000229652 RNU6-645P AC023034.2
LAMP3 ENSG00000182347 ENSG00000254255 RN7SKP143 INHBE U2AF1L4 MZB1 PPP1R13B SEC14L2 ADGRG1 FAM53B BIK KBTBD11-AS1 LLPH-DT ZNF211 ACTB TIMM29 P4HA1 MAPK15 NAV2 MIR3663 ENSG00000228974 ENSG00000273961 UBE2L5 DVL1
AC090559.2 ENSG00000265794 HSPA4 ENSG00000233850 SNX25P1 KRT18P23 RPS7P7 MAPK1IP1L SOHLH2 NUP160 DAAM1 ENPP7P14 ENSG00000279341 ENSG00000279029 RDM1 AP003469.3 ENSG00000225216 PIK3CD NDUFB9P3 ANKRD13B TAX1BP3 GML TBC1D10B FAM234B FAM8A1
LINC01305 AL160313.1 THYN1 PRKG1-AS1 ZRSR2 ENSG00000254992 TIE1 AEBP2 TUBB6P1 TBKBP1 HOXC13 ENSG00000249744 CDH26 ZNF559 LINC00954 CIROP ENSG00000257894 MIR4665 LOC101929532 ENSG00000279082 ADAM22 MAT2B SCRT1 GYS2 FBN2
ARMC6 GPAT4 KLHDC1 AC009498.1 ZNF664 CCDC124 AC110792.3 AC127537.1 AL135818.1 ENSG00000278630 RGS5 RPL36P10 RPL7P37 KLF1 ENSG00000229036 SLC9A3 RAD51B RN7SKP231 MIR301B CBX1 PRRC1 AC104982.2 THAP8 GRTP1-AS1 OR51C1
ENSG00000258465 SLC19A3 ENSG00000227036 HAS2-AS1 TUBGCP4 ENSG00000226558 ENSG00000268107 HTT-AS STK10 TMEM25 ENSG00000236711 AVPI1 ATXN7 BMPR1A LRRC37A11P ACKR5 TUG1 GADL1 AC006960.3 MIR548AW ENSG00000270441 TRIM17 LOC100271832 AC008870.2 ENSG00000267261
ENSG00000229999 SLC14A1 ADGRE5 MFAP3 BLTP3B ENSG00000257303 TBC1D25 HMGB3 LOC105371279 ENSG00000253552 ENSG00000227624 MIR99A CLDN1 MYL3 AC022113.1 OR2AH1P ENSG00000279214 IRX4-DT SPIRE2 ENSG00000280277 ATP13A1 SUSD1 AASDHPPT RGS7BP SNORD116-22
ENSG00000221562 AL390294.1 GTPBP2 ANGPTL4 AC004832.4 LOC101929073 IDUA AC087477.5 ENSG00000279799 AC134682.1 MIR3151 NCOA1 ENSG00000255780 ENSG00000154874 C6orf62 ENSG00000239569 HAPSTR1 NDUFC2-KCTD14 EYA2 EXPH5 EIF2D MLPH KIAA0319 CMTM1 OR51P1P
IGSF10 YWHAB ADGRL4 HOXD10 RHBDF2 MPHOSPH9 RBM10 ENSG00000213783 SERBP1 AC005288.1 SPATA20 ENSG00000277081 ENSG00000224167 TARS1 OARD1 OAZ1 NHLH1 ADAMTS1 KCTD4 IGFN1 FAM120B EIF4G1 TPTE2-AS1 RNU6-1167P TPM3P9
MCRIP1 ENSG00000105889 GDF11 AL035658.1 AP001267.4 IQCF1 DENND5B VAPA SDF4 ENSG00000279391 DRAP1 ZFAND2B DACT3-AS1 EXOC5 TTC24 SMAD6 RMC1 LINC01124 TMEM59L MRPL16 RORA-AS1 AC093799.1 UPF1 CIAO1 AL133499.1
ATXN7L3B MAPK11 ENSG00000215838 STEAP1 RPL17P35 RNU6-745P NPTXR FAAP100 ADAMTS16-DT AC022201.2 WT1 AC008067.1 ENSG00000280147 ENSG00000274823 LOC124900462 VAT1L OTOA AKT1 SLC7A14 AL513324.1 ENSG00000223595 FMR1-AS1 AC106738.1 CDHR2 KLHL22
SATB2-AS1 ST6GALNAC3 DNTTIP2 TOPORS SOX21-AS1 RN7SL525P PCOLCE2 ENSG00000130201 CBLC SCX FANCE RAB3IP-DT ENSG00000283403 ZNF500 ENSG00000279958 NME6 PRDM12 MAGI2-AS3 MIR4289 RNU6-1151P RLIG1 AC003102.1 ENSG00000251680 OR7E83P RPP25
HHAT LINC03015 ENSG00000261832 AC079349.1 NDUFV1 AC003991.1 ZBTB3 LINC01547 SVBP ZNF223 FLCN CENPS-CORT CCN3 ENSG00000257384 NUP88 SERPIND1 IQCF3 UFL1 MAX AC015908.2 SPA17 CCNYL6 FANCA NCK2 ENSG00000280163
AL136298.1 ZNF674-AS1 UPK3B ZNF702P HFM1 OVOS2P HPSE ACVR2B MIIP SNAPC3 AC069213.1 CYP2D8P DUSP2 AC004156.1 TRPS1 RPSAP62 ENSG00000225795 NSL1 DTX2P1-UPK3BP1-PMS2P11 COXFA4L2 RAMP3 ADCY4 LANCL2 SRF CEP72
RANBP6 HDDC2 LCEP4 TMEM147 RNU6-1318P PSMD4 HSPBP1 PCDHGC5 MIR4688 LINC02380 H3P7 RN7SL178P IPO11 TLK1 CDC73 COL23A1 ENSG00000263219 MRPS9-AS1 RN7SL41P MAGOHB ARPC1B MERTK GLTP COX6CP5 RBX1
ENSG00000258568 ENSG00000226954 SEMA3B KIF1C RWDD2A UBR7 ENSG00000224128 CD59 LINC01029 ENSG00000227706 RSBN1L PPT2 SMYD2 HRAS LMNTD2 BARX2 MRPS27 PSD4 INTS12 ENSG00000283149 POLR1G AL451070.1 RNU6-1 RNU4-15P GUK1
ENSG00000264970 ENSG00000279353 ENSG00000270443 STAC2 RPUSD3 DMXL2 UNC45A ARHGAP35 EFHC1 HS3ST1 ZNF677 NUFIP1 AC113192.3 STPG4 IGF1 MCM9 MYO5C ENSG00000272250 SIRAL1 TUBGCP3 ANKRD34A RPL7A CYTH1 AGBL2 PDK4
EDDM13 HTATIP2 SLC5A4P1 CNIH2 ENSG00000271991 IGSF9B POGZ LRP6 ENSG00000248351 LINC01823 TMEM171 UPRT CCDC127 OR7E90P ZNF224 HOXA11-AS REPS1 ZNF585B GLB1L3 KIF21A CCDC88B ETNK1 SUMO1 AMN1 TRMT112
KLHL20 OR7E103P H3C6 PUS3 ATP8B2 AC073046.1 ENSG00000279673 KMT5A SLC7A5 FRMPD2 MTCP1 PCAT18 KIF1B DNAJC3 REEP5 PHIP RNF41 TMSB15B TEDC1 TMEM14B CREBBP CCN1 IFIH1 HEXB ENSG00000270558
ENSG00000272442 AC025287.2 ENSG00000236146 PNLIPRP1 LOC107986837 LRWD1 TFAP2E LUM ENSG00000262099 SYT13 RANGAP1 NUTM1 NFRKB NAT1 ADI1P3 DENND3 TOR1AIP1 NFX1 WWTR1-AS1 RNU6-1181P AL354919.2 LCN1P1 C1orf232 LOC730098 ENSG00000250716
RN7SL160P AGTR1 C1orf54 OLIG3 NMNAT2 MEIOB DIP2A DZIP3 CD63-AS1 SLU7 CLMB PDE4D-AS1 DAD1 MIPEPP3 PIWIL1 FTCD CD101-AS1 CALR ENSG00000253390 AC132872.3 ARHGAP31-AS1 CASP6 PCGF3-AS1 GABPB2 PLEKHB2
FUS ENSG00000279983 KRTAP5-AS1 LOC101927159 STK35 KCNAB1 ENSG00000227397 MAPT AC099684.3 NRP2 HLA-F-AS1 DOLK TOB1-AS1 HM13 TRBV7-5 CRIP1 LINC02914 KCNH6 EYA3 CD164 ENSG00000217404 EEF1A1 KDSR TM4SF19-AS1 NFIB-AS1
NCBP2 RNF25 MRGPRG-AS1 GTF3C4 CADM3 LOC105372705 LINC01692 ENSG00000280010 RLIM CAPN3 PACRG HACD2 ENSG00000277967 CNNM2 ZNF398 BCL3 AP4M1 SSUH2 ADAMTS13 NPC1 ZC3HC1 MGAT4C SPRY2 ENSG00000270177 ENSG00000279447
ENSG00000275084 ENSG00000266190 MRGPRF KCTD20 TCF7L2 RBISP6 ZDHHC1P1 AAK1 YARS2 SLC31A2 PLLP BCS1L COPS5 ENSG00000266933 CACNA1G ENSG00000226196 PIAS3 LARP4 RNU6-371P SAV1 EFCAB6 IMMP1L CBR3-AS1 SLC24A4 SYT3
LRP12 STAT5B HAPLN1 ENSG00000253395 RN7SL36P LINC03051 AC009320.1 ENSG00000240524 SNORA80C ENSG00000253937 HGFAC ENSG00000280440 MIR3163 RPL27AP5 Vault ENSG00000259687 ENSG00000234881 ZFP3 ENSG00000253923 KIAA1549L ENSG00000268505 MTPN AP000350.5 ATP8A1 WAPL
LOC101928525 BACH2 HLCS-AS1 ZNF253 SNAP91 STYX SLC35G5 AC011491.2 DNAJC6 AC019185.2 CAND1 ARMC10 VWA8-AS1 LINC01843 AP006621.1 PHYKPL DLG2 TAGLN3 ADGRE2 AC078852.1 UCHL5 PRPF6 RN7SKP260 PSMA3 MARCHF10
GPSM1 RPL13P14 ENSG00000256646 FTX PPP4R3B-DT ENSG00000244060 LINC01252 ERBIN SOCS4 ENSG00000218672 ENSG00000279689 ENSG00000235619 ENSG00000251482 TNFAIP3 CCDC91 CLPSL2 ENSG00000224602 NPY AP003351.1 C2orf92 SCHIP1 NPEPPS ENSG00000267416 GSTK1 OTP
ACKR1 ZNF324B AL359636.1 TEX19 AC136475.7 AC096947.1 ENSG00000225603 KHDRBS2 ZNF562 ENSG00000225650 CCDC9B LRRC71 SPIN1 RN7SKP57 ACTA2 KIF15 MTHFD2 PTP4A3 RPL23AP6 HMGA2-AS1 ENSG00000225422 LOC105374971 HARS1 VWA5B2 UBXN4
HMG20B ENSG00000255236 HNRNPU KIAA1191 ENSG00000259498 ENSG00000217950 ENSG00000276057 CTSF DNAJC30 ENSG00000231626 TLE6 WARS2 LINC01210 ZFAT C1orf53 SLC1A2 AL671710.1 CLCNKB TTC7A TPCN2 NKX2-2 MSI2-AS1 NAA38 KCNC4 CCNQ
LINC01664 RPL28P2 UBA1 ENSG00000228043 CACYBP LCN8 NRBF2 FLT1 ENSG00000271138 NACAP2 CENPP CACHD1 AC004233.1 ENSG00000233766 JAKMIP2 DPP10 GDNF H2AZ2-DT ZNF687-AS1 PPARGC1A ENSG00000240063 CSTF1 AL160291.1 USP15 ENSG00000244036
ENSG00000267767 ENSG00000272384 ENSG00000222974 ENSG00000176654 AC005625.1 ENSG00000260101 ENSG00000276730 ALX4 CLDN15 TLX3 ENSG00000267712 ENSG00000264488 ZNF135 FAM133B TMEM11-DT NKX2-8 AL390719.2 ENSG00000270719 TMEM37 ENSG00000228265 CCDC77 ENSG00000257126 FNDC3A EFEMP2 RTN4RL1
ENSG00000255105 ENSG00000225264 LBX2 CCNL2 PPIL2 ENSG00000254363 GOLGA8A AC107021.1 LINC01441 SNAI3 EXOSC2 FXYD6-FXYD2 RNA5SP482 RN7SKP114 MLXIPL ENSG00000281325 MED13L GLIS3 DFFA PDE6A LOC101927450 YTHDC2 SERPINE2 FBXL14 ZNF576
ENSG00000258197 MTBP AC012485.1 GJB3 ENSG00000269032 PSMD5 SUDS3 C1QTNF12 FBXW2 ENSG00000226608 ANKRD12 ENSG00000230287 ADD2 NBAS ATXN1 RNA5SP205 C7 RHNO1 ENSG00000272931 SLC30A7 C3orf62 PRKAR2A ATP6V1B2 ENSG00000233058 DDHD1-DT
CYB5R5 SPECC1L-ADORA2A DDX18P2 ENSG00000273472 MLF1 MAP1A ZRANB2 LINC01944 MGME1 ENSG00000279166 NFE2 ENSG00000225022 HSD11B1L ENSG00000242759 UBE2E3 AQP3 ENSG00000275733 INTS9 AC004771.3 HOXA3 MAOB LDLRAP1 MYHAS RPL19P3 DOCK3
TCOF1 KCTD8 CEACAM21 ENSG00000238058 NFE2L3 CALCOCO1 CPT1A AC096649.1 DHRS13 AC017104.3 ZP3 MYBPHL AC096920.1 PPFIA1 TRIM37 C4orf36 ZCCHC8 TBC1D8B DNTTIP1 RN7SKP242 FAM81A LRP5L PIWIL2 NFATC2IP HHIP
MIR367 RFX2 MIR4522 OSTF1 AC004054.1 MTIF2 ENSG00000257252 COMMD10 HBE1 FGFR2 RNU6-715P EPHB6 ERMAP NDUFB2 RPL36AL RN7SL429P B4GALNT2 MMP14 NAPB MIR98 OSMR PCED1B-AS1 MB21D2 TRPC5 SHPRH
TANK TMEM150A FOXQ1 SNORD42B ATMIN IGSF11-AS1 ENSG00000244301 C15orf40 CTDP1 LAMA4 ZNF83 LASP1 ARSA OPRD1 RSPRY1 AP001922.3 PRIMA1 ENSG00000250039 DBR1 AC122719.2 CRYZ CNTROB PLCD1 ENSG00000281126 TMBIM4
AC078883.2 SENP7 GSTO3P PRPF40B H4C2 RALGAPA2 PHTF1 LINC02356 MPG AHDC1 SEC23A AL163974.1 AL356277.2 ENSG00000279320 MT2A NEGR1-IT1 IFNLR1 BASP1-AS1 SLC17A6-DT ZNF22-AS1 AC092611.2 FBXO22 MIR4514 PRR25 KCNK13
NKAIN1 LRRC7-AS1 LOC105374516 LOC105373888 SMC1B C1orf87 ZNF385D-AS2 SMARCAD1-DT RN7SL785P LRRC20 TIRAP-AS1 ENSG00000158169 ENSG00000230184 PPIL4 IFITM1 RNU6-1313P ENSG00000215034 KLHDC8A DPCD KCNK2 HNRNPA3P8 LCAT GRN FANCM AC105914.2
AARSD1 C12orf76 PCDHGB7 TFAP2A AC138761.2 DNAH1 FGF20 FAM20C ENSG00000267264 ETNPPL USP34 LINC02615 ENSG00000181705 DPY19L3-DT PPP1R8P1 LOC105371430 AC005912.2 DNAAF11 P2RY1 SLC5A7 AC245519.2 RAP1GAP ZCRB1 RHEBL1 UFSP1
LOC100288146 LINC00964 ENSG00000230091 RNU6-105P KRTAP2-3 CRIM1-DT INTS3 NOVA1-DT ENSG00000232743 SEMA6B PDCD4 NINJ2-AS1 ENSG00000230216 THAP5 COL12A1 FCAMR SH3RF3 ENSG00000254502 TP53I11 ZNF609 TJP3 RN7SL197P CCNB1IP1 ENSG00000273155 ELAVL1
ENSG00000223910 AL359317.1 AL137220.1 AC134349.1 IFITM3 RN7SL265P ERVK3-1 PLEKHM1 WDR11-DT SURF4 ENSG00000283151 TMEM33 TMEM72 AP000864.1 FLRT2-AS1 IRF3 PARD3B LTB4R2 HTR7P1 SNAPIN RN7SKP299 UGT8 AC073842.1 ISCU YAF2
CT75 LOC101927495 ENSG00000251526 SLC43A3 CPTP AL137802.1 EIF3E FOXM1 TMEM91 RNU6-397P TERF2 KCNG3 LOC101929488 ZNF385A CYBRD1 USP33 FBXL2 SLC38A2-AS1 AC022400.2 CD300A EIF3A AC108134.2 FKBP9P1 AL050403.2 NDUFB2-AS1
ENSG00000278865 ARHGAP27 LRRC24 ENSG00000242816 ENSG00000274748 AC099552.3 LGI4 ZNF382 OR9A1P MIR4767 GALNTL5 CCDC85C AC114803.1 RNU6-808P ADAM19 MIR635 PILRB TADA3 AL031848.1 BTBD1 RPS27P22 KCNAB3 FSIP2 LYPD1 SULT4A1
TUBB4A ICA1L TPPP3 LIN52 BFSP2 TRPC4AP CYCSP56 MROH3P ARHGEF15 SCGB2A1 ASNSD1 AL049612.1 ZFYVE27 LINC00309 PHF14 RNA5SP53 ENSG00000234282 AC005291.1 DHX32 ENSG00000232352 ENSG00000254233 NSUN5 ENSG00000237517 AL117339.4 POFUT4
ENSG00000232024 RNU6-560P C2CD2 LOC102724511 SYNPO2 AL353732.1 ENSG00000233037 SDHB Z96074.1 NLRX1 PRKCB LUZP1 RN7SL519P ZNF641 RPL15P3 PSMB3 SLC12A4 AC091045.1 SLC7A6 ENSG00000133808 USP46 HDAC5 ENSG00000250488 MAG ENSG00000280229
ENSG00000229906 RNU6-1039P ENSG00000225960 TRAF3IP3 LUC7L3 AMBP TRIM4 ELP2 AIMP2 UBL5P1 PDE4C RNF145 LINC03053 RNA5SP262 AC002456.1 NUP54 BTF3 SPN LINC01867 ENSG00000227607 OXLD1 FBXO10 TFAP2D OSBPL3 CHRD
SMYD4 ENSG00000224188 SLC35G1 LINC02480 ADPRHL1 RNA5SP21 ENSG00000224412 SLA ENSG00000234685 RNU1-75P ENSG00000224403 JAK1 VTRNA1-2 LOC124901355 KY TLE2 KIF19 CUX2 SLC38A5 ENSG00000279401 RN7SL784P ATM AC005549.1 AL031386.1 GPRC5A
NIPSNAP1 GSK3B DLGAP3 CYB5R1 AC104964.2 TMEM222 ENSG00000232624 SMIM10L1 ZNF799 AC006449.2 MUC12-AS1 NKX3-1 TMEM115 RGS2 GINS1 AC125611.3 ENSG00000213036 DMXL1 SHISA4 CCDC22 ENSG00000271810 CTPS2 KLKP1 ATP6V1F RPL23AP8
MS4A8 FAP ENSG00000240033 ZNF620 AC005229.4 LINC02310 DDX55 EPHA6 ENSG00000256825 AC022154.1 AL136361.1 ENSG00000232342 ENSG00000258467 UNC5D ENSG00000224911 LOC105371090 ENSG00000233246 SLC39A7 ZSCAN29 PRRT2 ATP5MGP3 PPME1 FLAD1 OGDHL FAHD2A
LOC124900450 ENSG00000245281 TMEM39A ENSG00000219222 AHNAK2 OR2M3 LOC101929536 YAP1P1 DOCK1 CDYL RSPH6A ENSG00000267220 GLA CYYR1 AC135166.1 P2RY2 AAR2 GUCY2D ZEB2-AS1 FBXL13 AC091946.1 SRCAP-AS1 AC106873.1 ENSG00000233229 CENPCP1
ENSG00000228839 ENSG00000188707 ENSG00000280431 MIR1302-3 BMS1 LOC105375610 POLN TENT5C-DT WDCP ZNF589 NDUFB11 GOLPH3L ENSG00000231079 ENSG00000273485 LINC02758 TNFRSF21 RPL7AP74 NEUROG2-AS1 RN7SL523P ENSG00000274760 ELAPOR2 MC3R SLMAP PPFIA4 LNX1
PHF13 AL353150.1 CLK4 HEXIM1 DUS1L OR5AZ1P ENSG00000283451 BLZF1 AC018553.2 ZNF789 AC023137.1 GUSBP2 RSPH3 AP000265.1 TTLL8 RNU6-635P EXOSC3 SH3PXD2B FAM174A-DT TPP1 PAX5 YY1 ENSG00000256222 FNDC3B RPS15AP11
ENSG00000251304 AC093074.1 RNU7-56P ENSG00000224728 MIR548X2 ANK2 HAUS3 AKR1C2 ENSG00000242488 SH3BGR ENSG00000279884 ENSG00000277602 COL6A3 ENSG00000226191 LINC00907 KCND2 ROR2 TAF11 GATAD1 ST7-OT4 FBXO25 SACS CCDC83 EBAG9 ENSG00000215878
LIPE LOC100533628 ENSG00000236739 C19orf25 DACT1 TRERF1 PPP1R37 ENSG00000223799 ENSG00000233476 POLE SELENON LOC100420580 IL38 MME GLP1R ENSG00000214439 AC239800.2 RUNX2 SYNJ2 CHTF18 AL359458.1 ENSG00000259827 CTXND1 PLS3-AS1 KLHDC2
RNU7-66P RNU6-979P AFG1L FOXE1 LOC100506235 ENSG00000182625 ENSG00000230832 GGNBP2 GABRG3 GAREM2 TRPC7 TAL1 AL031598.1 EXOC1 ENSG00000233292 ARHGAP42-AS1 AC079174.1 PRAG1 ACSL6 Z82217.1 EMC3 ATP10D ARHGAP9 RPS4XP10 ECI2-DT
GSPT2 AC073071.1 ARMC7 LOC124900225 POLR1B LINC02324 GADD45GIP1 ENSG00000223458 RNU6-511P LINC01249 ENSG00000145075 KCNIP1-AS1 ARL14EP ENSG00000254554 DRC5 PROM2 LOC124900501 PCSK2 DNAJC21 NOL10 CBY3 AL158151.3 ENSG00000203395 AATBC NCAM2
KIAA0513 THAP11 MTHFD1L POLR1E PPP1R2C PDCD6IP COG5 SNRPE TRIR SPATA31F1 LOC105372321 POMZP3 ENSG00000233963 THEM6 RPS14 NFU1 PPP6R3 TAF1 VAMP2 ELMOD1 MID1IP1 IER2 AL162595.2 PLIN5 APLP1
CELF1 CACNG5 FAM239C CAB39L ZNF778 ANKRD16 TMEM186 LYPD5 ENSG00000262294 ATXN7L3 LITAF ENSG00000260170 RAB8B EXOC3L1 HCP5 DDX47 ZNF292 ENSG00000272741 MED19 KDM2A RNU6-531P AP003071.3 CDH9 CALHM6 BCL2L2
LINGO4 STAT6 LOC101928008 RN7SKP53 DNAH17 RAB9A AL049780.2 LRRFIP2 AMDHD2 CEMIP2 SLC35A4 AIRE AP2M1 NUAK2 HHIPL2 NDUFB4P1 STXBP6 LMX1A H3C4 ESPL1 ENSG00000270612 PTPN1 PRPF38B SLC4A8 CCT4
ZFYVE19 AL359094.2 B3GNT5 CEP126 TMEM215 PWP1 ARFGEF1-DT PLXND1 TINAG SLC23A2 GPR157 LRRC74B PPP1R35-AS1 ENSG00000258159 MTURN ENSG00000232999 WARS1 ENSG00000256963 TMEM163 TAS1R1 E2F3 TNFRSF1B PSORS1C1 LRRC56 TBP
ACP7 NUP62 ZNF286B GOPC ENSG00000231184 MIR512-1 LCK ZNF7 ENSG00000224830 MAGEC3 RAPGEFL1 SOCS5P5 AL137024.1 EFCAB13 NMT1 C19orf67 ENSG00000223787 AL121672.3 ENSG00000259943 ENSG00000267751 ENSG00000273084 ENSG00000200084 CD247 HMGCS1 SMC5
ZNF649-AS1 ZNF420 IGSF11 VARS1 LINC02352 ENSG00000242387 PXMP4 ENSG00000278914 AC091820.2 ENSG00000279329 SNORA70D TOR2A CASC2 PLIN3 LIMCH1 SPTBN4 RPS15A ENSG00000229048 AC020663.3 CYBC1 GPR137B ENSG00000264958 AMMECR1L RPL15P4 CCDC78
ENSG00000257379 RBM45 TECPR1 AMPD3 AC027288.1 EEF1B2 ENKUR AP003419.3 MRPS30-DT RNASEH2C BECN1 BPI RPS13P2 ERICH5 ENSG00000274330 ENSG00000272192 TGOLN2 VPS45 ITGB6 MEGF8 PSMD6 RPS3AP37 PUSL1 METTL25B OR1F2P
AC034102.6 BZW1 CASTOR1 FLYWCH2 EPHA5-AS1 LOC124903615 ENSG00000231856 BTBD16 AMIGO1 ASRGL1 DLG1-AS1 ENSG00000251508 AC145207.7 ZNF530 AL161785.2 SMG1P5 PI4KAP1 ENSG00000259080 ADAMTS16 JMJD1C-AS1 GSN-AS1 SORCS3-AS1 FBXO4 TTC3-AS1 AC067956.1
ZNF284 HMGA2 COL25A1-DT ENSG00000254762 RECQL5 AL137060.3 PPIAP32 SALL2 KIF13B TSPAN33 TGFBR2 PYY UPK3A ENSG00000260342 ENSG00000235262 MYSM1 AC015726.1 AP006219.1 HLA-A NUBP2 ENSG00000234922 MCFD2-AS1 LOC728587 TRPC3 MIRLET7I
CDH5 USP37 PPFIA2 LEKR1 CHRNA2 RNA5SP74 CDC37 AL445493.2 WFDC2 SPAG17 PLSCR1 HTRA2 HMOX2 AL117378.1 KDR ITGA11 ENSG00000275674 EOLA2 LOC107984851 HSBP1L1 HAUS6 TLCD3B ZWILCH ENSG00000217178 TUT4
PRDM6 REPS2 LBHD1 LOC124902453 ENSG00000261029 SCRT2 RNPC3 CCDC34 TRIM54 CD300LG RCSD1 ZSWIM9 C4orf54 AL162171.1 ADGRG7 ZNF226 ENSG00000227817 ENSG00000228312 MEAF6 LINC00602 PGBD1 CLIP1 ENSG00000222439 RPL26L1-AS1 POU2F2
ENSG00000253543 CCDC88C CSHL1 LINC00237 NPTX1 RNA5SP139 ENSG00000226774 UMAD1 SNORA63D PHC2 AC011468.5 FRMPD4 RFTN1 PPP4C CNTN4 ENSG00000270892 SAMD8 LOC124904802 NECAP1 ALOX15P2 KCNB1 EPHB2 MYH14 AC110285.4 PRADC1
EEFSEC DNAJB1 SLC34A1 MED23 SCAMP4 STAT4 NECTIN2 ZNF468 GRM1 TCTN2 AL512604.3 ASL SHISA8 MT-TS2 PRODHLP DUBR SLC44A1 UGT3A2 ERN1 ZNF91 CYS1 RPL21P85 LRRC14 ZKSCAN8P2 AC006947.1
AC112236.2 IRF1 AL139424.1 IL17RC LINC02325 LINC02626 AC078846.1 ENSG00000275033 ENSG00000276664 SPAG8 HLA-B PDLIM1 RNU6-289P ZNF704 ENSG00000274346 RELA ANO6 ENSG00000223704 BUD31 PIGX ASGR1 RAB29 DPPA3P10 POLR3K CDC42SE1
LMAN2L NAF1 ENSG00000237646 FGF12-AS1 DSCR8 TRIL CDIPT ZNF250 AC012456.2 SNAP23 LPCAT3 AP3S2 ENSG00000257060 TUBB4B EMX2OS OR7E46P ZNF878 CCR10 SLCO4C1 C4orf51 PCBP3 DUS2 ENSG00000224616 MATR3 ENSG00000260282
AKR1B1 IQSEC1 STXBP2 ENSG00000270754 GCK MIR3192 FAM237B AL354892.1 FAM3A TOP3B AGPAT4 SMIM29 ACOD1 ENSG00000222343 RNU6-107P REEP6 BRD8 HR TRAJ7 ENSG00000224043 CIT CZIB-DT BIRC5 TESK2 STX4
PLXNA2 TRIM65 CDR2-DT ENSG00000248461 ANAPC11 ICE2P2 AL138760.1 ONECUT1 AC013726.1 PTENP1 AC019209.1 SMARCAL1 LINC02724 ENSG00000257599 C1orf94 PLCL2 GALNT12 ANKRD54 PIGBOS1 ENSG00000256650 ENSG00000272446 SEMA6D IFNNP DOCK7-DT SELENOF
